Organism: Homo sapiens
Source: Enrichr library PanglaoDB Augmented 2021
Set type: marker genes of a cell type
Resource: https://panglaodb.se/

Genes (111):
ACE2, ADGRG7, AGR2, AGR3, ALPI, APOBEC1, ARHGEF16, ARL14, ATOH1, B3GNT3, BCO1, CBLC, CD99, CDH1, CDX1, CDX2, CEACAM5, CEACAM7, CFTR, CGN, CHGA, CLCA1, CLDN3, CLRN3, DPEP1,
DSP, EFNA2, ELF3, ENTPD8, EPCAM, EPS8L3, FABP1, FLI1, FOXA1, FOXA2, FOXA3, GATA6, GFI1, GNAI1, GOLT1A, GPX2, GSTA1, GUCA2A, GUCA2B, HNF4A, HNF4G, HSD11B2, ID2, IHH, IL22RA1,
ISX, ITLN2, KIF12, KRT18, KRT19, KRT20, KRT8, LGALS4, MAL2, MDK, MEP1A, MISP, MOGAT2, MUC13, MUC2, MUC3A, NAT2, NOS2, NR1H4, NTS, OVOL2, PHGR1, PIEZO2, PLS1, PNLIPRP2,
POU4F3, PPP1R14D, PRR15, PRR15L, PRSS8, RAB25, REG1A, REG3A, RETNLB, RNF186, S100A14, SI, SLC13A2, SLC26A3, SLC39A5, SLC44A3, SOX2, SYTL5, TFF1, TFF3, TM4SF5, TM6SF2, TMEM37, TMEM82, TMPRSS2,
TOX3, TPSG1, TRIM15, TRIM31, TRPV4, TSPAN8, TTF1, UGT1A10, UGT2A3, USH1C, VIL1

Gene list: Merkel Cells
